# RP1-67M12.2

Organism: Homo sapiens
Source: miEAA, NPInter mature

microRNAs (1):
- hsa-miR-106a-3p
